# MID1

Organism: Homo sapiens
Source: miEAA, NPInter mature

microRNAs (12):
hsa-miR-10b-3p, hsa-miR-122-3p, hsa-miR-130b-3p, hsa-miR-144-3p, hsa-miR-149-3p, hsa-miR-19b-1-5p, hsa-miR-3074-3p, hsa-miR-340-5p, hsa-miR-361-3p, hsa-miR-374a-3p, hsa-miR-505-3p, hsa-miR-542-3p
